Organism: Homo sapiens
Source: Gene Ontology annotations
Aspect: biological process
Evidence codes: IBA biological aspect of ancestor; IEA electronic annotation; IMP mutant phenotype

Genes annotated directly (5):
- ANGEL1 (angel homolog 1): involved in, IMP PMID:40441874
- EXOSC1 (exosome component 1): involved in, IBA
- N4BP2 (NEDD4 binding protein 2): involved in, IMP PMID:40441874
- PELO (pelota mRNA surveillance and ribosome rescue factor): involved in, IEA
- SKIC2 (SKI2 subunit of superkiller complex): involved in, IMP PMID:40441874

GO term: nuclear-transcribed mRNA catabolic process, non-stop decay
The chemical reactions and pathways resulting in the breakdown of the transcript body of a nuclear-transcribed mRNA that is lacking a stop codon.
Identifier: GO:0070481
Synonyms: non-stop decay; non-stop mRNA decay; nonstop mRNA decay; nuclear-transcribed mRNA breakdown, non-stop decay; nuclear-transcribed mRNA catabolism, non-stop decay; nuclear-transcribed mRNA degradation, non-stop decay
Parent terms: is a nuclear-transcribed mRNA catabolic process
